neuroblast NB5-7
Drosophila melanogaster, Alliance of Genome Resources curated wild-type expression

Neuroblast that is located medial to NB5-4 in the embryo, but does not generate any embryonic progeny (Lacin and Truman, 2016). It proliferates during the larval stage in all thoracic segments to generate postembryonic lineage 20 (Lacin and Truman, 2016). These cells are only found in thoracic segments (Lacin and Truman, 2016).

Identifier: FBbt:00111737
Synonyms: lineage 20 neuroblast; lineage NB5-7 neuroblast; NB 20; neuroblast 20; neuroblast NB5-7
Parent terms: is a stage 4 neuroblast; is a segmentally-repeated neuroblast

Genes expressed here (1):
- Dr (Drop): (embryonic stage, immunohistochemistry) PMID:26975248; (larval stage, immunohistochemistry) PMID:26975248
